# PMC1622797 F5

Organism: Homo sapiens
Source: Enrichr library PFOCR Pathways 2023
Set type: genes read from a pathway figure of a published paper
Resource: https://pfocr.wikipathways.org/

Genes (9):
- GP9 (glycoprotein IX platelet)
- TAB2 (TGF-beta activated kinase 1 (MAP3K7) binding protein 2)
- TOLLIP (toll interacting protein)
- TRAF1 (TNF receptor associated factor 1)
- TRAF2 (TNF receptor associated factor 2)
- TRAF3 (TNF receptor associated factor 3)
- TRAF4 (TNF receptor associated factor 4)
- TRAF5 (TNF receptor associated factor 5)
- TRAF6 (TNF receptor associated factor 6)

Study: PMC1622797
